achondrogenesis type IA
Homo sapiens, Rat Genome Database disease ontology annotations

An achondrogenesis that results in abnormal ossification of the located in vertebral column or located in spine.

Identifier: DOID:0080054
Synonyms: ACG1A; achondrogenesis, Houston-Harris type; achondrogenesis type 1A; Houston-Harris achondrogenesis
Parent terms: is a autosomal recessive disease; is a spinal disease; is a achondrogenesis; is a achondroplasia
Evidence codes: EXP inferred from experiment; IAGP association of genotype and phenotype; ISS sequence or structural similarity

Genes annotated directly (1):
- TRIP11 (thyroid hormone receptor interactor 11): EXP from CTD; IAGP from ClinVar; IAGP from OMIM; 8 more
